# Humerofemoral Hypoplasia with Radiotibial Ray Deficiency

Organism: Rattus norvegicus
Source: Rat Genome Database disease ontology annotations
Evidence codes: ISO sequence orthology

A severe dysostosis characterized by reduction of all 4 limbs as well as hypoplasia of the upper limb girdle and pelvis.

Genes annotated directly (1):
- Rspo2 (R-spondin 2): ISO from OMIM; ISO from ClinVar PMID:25741868

Identifier: DOID:9002753
Synonyms: HFHRTRD; HHRRD
Parent terms: is a dysostosis
